Organism: Homo sapiens
Source: Enrichr library Data Acquisition Method Most Popular Genes
Set type: genes that appear most often in gene set libraries or data types
Resource: http://amp.pharm.mssm.edu/Enrichr

Genes (105):
- SNRPF (small nuclear ribonucleoprotein polypeptide F)
- RGL4 (ral guanine nucleotide dissociation stimulator like 4)
- UBC (ubiquitin C)
- ARNT (aryl hydrocarbon receptor nuclear translocator)
- GPS1 (G protein pathway suppressor 1)
- MYO18A (myosin XVIIIA)
- RPS25 (ribosomal protein S25)
- PAFAH1B1 (platelet activating factor acetylhydrolase 1b regulatory subunit 1)
- SLC37A1 (solute carrier family 37 member 1)
- PSMC2 (proteasome 26S subunit, ATPase 2)
- CASP8AP2 (caspase 8 associated protein 2)
- EFTUD2 (elongation factor Tu GTP binding domain containing 2)
- CWC22 (CWC22 spliceosome associated protein)
- CSE1L (chromosome segregation 1 like)
- ATP6V1B2 (ATPase H+ transporting V1 subunit B2)
- COPE (coat protein complex I subunit epsilon)
- SCAP (SREBF chaperone)
- PPP4C (protein phosphatase 4 catalytic subunit)
- NUTF2 (nuclear transport factor 2)
- SSRP1 (structure specific recognition protein 1)
- TEAD1 (TEA domain transcription factor 1)
- SULT1C4 (sulfotransferase family 1C member 4)
- SMC1A (structural maintenance of chromosomes 1A)
- ARF4 (ARF GTPase 4)
- BCL2L1 (BCL2 like 1)
- TOMM40 (translocase of outer mitochondrial membrane 40)
- GPR143 (G protein-coupled receptor 143)
- AHCYL1 (adenosylhomocysteinase like 1)
- POLE (DNA polymerase epsilon, catalytic subunit)
- CYB561 (cytochrome b561)
- PSMA4 (proteasome 20S subunit alpha 4)
- CBLL2 (Cbl proto-oncogene like 2)
- TCN2 (transcobalamin 2)
- CRYBB2 (crystallin beta B2)
- KCNA6 (potassium voltage-gated channel subfamily A member 6)
- SRSF3 (serine and arginine rich splicing factor 3)
- ZNF79 (zinc finger protein 79)
- NAA15 (N-alpha-acetyltransferase 15, NatA auxiliary subunit)
- TFRC (transferrin receptor)
- SUZ12 (SUZ12 polycomb repressive complex 2 subunit)
- CTR9 (CTR9 component of Paf1/RNA polymerase II complex)
- PRPF38B (pre-mRNA processing factor 38B)
- LPAR4 (lysophosphatidic acid receptor 4)
- HAUS1 (HAUS augmin like complex subunit 1)
- LSM3 (LSM3 homolog, U6 small nuclear RNA and mRNA degradation associated)
- RAB31 (RAB31, member RAS oncogene family)
- MYL12A (myosin light chain 12A)
- EIF2B3 (eukaryotic translation initiation factor 2B subunit gamma)
- HNRNPK (heterogeneous nuclear ribonucleoprotein K)
- MRPL38 (mitochondrial ribosomal protein L38)
- PDCD1 (programmed cell death 1)
- TAF2 (TATA-box binding protein associated factor 2)
- NUP205 (nucleoporin 205)
- PSIP1 (PC4 and SRSF1 interacting protein 1)
- SLC25A12 (solute carrier family 25 member 12)
- RYR2 (ryanodine receptor 2)
- INSM2 (INSM transcriptional repressor 2)
- UTP4 (UTP4 small subunit processome component)
- SMARCA4 (SWI/SNF related BAF chromatin remodeling complex subunit ATPase 4)
- SRSF7 (serine and arginine rich splicing factor 7)
- HNRNPH3 (heterogeneous nuclear ribonucleoprotein H3)
- PSMB5 (proteasome 20S subunit beta 5)
- MDM4 (MDM4 regulator of p53)
- ARCN1 (archain 1 coat protein complex I subunit delta)
- PUF60 (poly(U) binding splicing factor 60)
- NUP93 (nucleoporin 93)
- FIP1L1 (factor interacting with PAPOLA and CPSF1)
- TCF3 (transcription factor 3)
- RPAP1 (RNA polymerase II associated protein 1)
- CTNNB1 (catenin beta 1)
- HSDL2 (hydroxysteroid dehydrogenase like 2)
- ITGAV (integrin subunit alpha V)
- ADSL (adenylosuccinate lyase)
- NCBP2 (nuclear cap binding protein subunit 2)
- HNF4G (hepatocyte nuclear factor 4 gamma)
- URI1 (URI1 prefoldin like chaperone)
- GPN3 (GPN-loop GTPase 3)
- NPTN (neuroplastin)
- MED1 (mediator complex subunit 1)
- PCDH15 (protocadherin related 15)
- MAP3K8 (mitogen-activated protein kinase kinase kinase 8)
- EIF2S2 (eukaryotic translation initiation factor 2 subunit beta)
- PSMC5 (proteasome 26S subunit, ATPase 5)
- CHRNB2 (cholinergic receptor nicotinic beta 2 subunit)
- RNF168 (ring finger protein 168)
- PTPN11 (protein tyrosine phosphatase non-receptor type 11)
- PSMD12 (proteasome 26S subunit, non-ATPase 12)
- SMU1 (SMU1 DNA replication regulator and spliceosomal factor)
- NUP54 (nucleoporin 54)
- EIF3E (eukaryotic translation initiation factor 3 subunit E)
- ABCB7 (ATP binding cassette subfamily B member 7)
- IGFBP5 (insulin like growth factor binding protein 5)
- PARP10 (poly(ADP-ribose) polymerase family member 10)
- MYL12B (myosin light chain 12B)
- GTPBP3 (GTP binding protein 3, mitochondrial)
- STRN4 (striatin 4)
- PSME1 (proteasome activator subunit 1)
- COPZ1 (coat protein complex I subunit zeta 1)
- RNF138 (ring finger protein 138)
- CLSTN2 (calsyntenin 2)
- EIF5A (eukaryotic translation initiation factor 5A)
- MED14 (mediator complex subunit 14)
- PSMA7 (proteasome 20S subunit alpha 7)
- PSMC4 (proteasome 26S subunit, ATPase 4)
- SRP19 (signal recognition particle 19)

Gene set: Relative Cell Proliferation
